# synaptic vesicle priming

Organism: Homo sapiens
Source: Gene Ontology annotations
Aspect: biological process
Evidence codes: IBA biological aspect of ancestor; IEA electronic annotation; IMP mutant phenotype; ISS sequence or structural similarity

A process that converts synaptic vesicles to a state of competence for calcium triggered fusion with the active zone membrane by bringing the two membranes into very close proximity. Priming typically (but not always) occurs after docking (Jahn and Fasshauer, 2012). Primed vesicles are also capable of spontaneously fusing with the active zone membrane.

Genes annotated directly (4):
- SNCA (synuclein alpha): involved in, IMP PMID:30404828; IBA
- SYNJ1 (synaptojanin 1): involved in, ISS
- SV2A (synaptic vesicle glycoprotein 2A): involved in, IBA; IEA
- UNC13B (unc-13 homolog B): involved in, ISS; IBA

Genes annotated directly: involved in, IBA (9):
UNC13C, SNAP47, SNAP25, UNC13A, RIMS1, RIMS3, SNAP23, SNAP29, RIMS2

Genes annotated directly: involved in, IEA (4):
RPH3A, EFR3A, NAPA, CADPS2

Identifier: GO:0016082
Parent terms: is a protein-containing complex assembly; is a exocytic process; part of synaptic vesicle exocytosis
